GO0090344 negative regulation of cell aging
Mus musculus, miEAA, miRWalk GO mature

microRNAs (10):
mmu-miR-18a-5p mmu-miR-205-5p mmu-miR-20a-5p mmu-miR-21a-5p mmu-miR-216a-5p mmu-miR-214-3p mmu-miR-19b-3p mmu-miR-486a-5p mmu-miR-217-5p mmu-miR-17-5p
